Organism: Homo sapiens
Source: Probes & Drugs

Targets (10):
- CCNE1 (cyclin E1): biochemical pActivity 7.48
- CCNA2 (cyclin A2): biochemical pActivity 7.38
- CDK9 (cyclin dependent kinase 9): biochemical pActivity 7.37; cellular pActivity 7.37
- CDK7 (cyclin dependent kinase 7): biochemical pActivity 7.37; cellular pActivity 6.3
- DYRK1A (dual specificity tyrosine phosphorylation regulated kinase 1A): biochemical pActivity 5.89
- CDK2 (cyclin dependent kinase 2): biochemical pActivity 7.38
- CCNH (cyclin H): biochemical pActivity 7.37; cellular pActivity 6.3
- CCNT1 (cyclin T1): biochemical pActivity 7.37; cellular pActivity 7.37
- CDK5 (cyclin dependent kinase 5): biochemical pActivity 7.16
- CDK5R1 (cyclin dependent kinase 5 regulatory subunit 1): biochemical pActivity 7.16

Compound: PD004995
